Organism: Homo sapiens
Source: ChIP-Atlas target genes
Method: ChIP-seq peaks within 1 kb of the transcription start site, averaged over public experiments; at most 1,000 genes are listed

Genes ranked by mean peak score (13):
- SIRT4 (sirtuin 4)
- TMEM259 (transmembrane protein 259)
- PARP2 (poly(ADP-ribose) polymerase 2)
- MTRNR2L2 (MT-RNR2 like 2 (pseudogene))
- MTRNR2L8 (MT-RNR2 like 8 (pseudogene))
- MED16 (mediator complex subunit 16)
- CYP4F11 (cytochrome P450 family 4 subfamily F member 11)
- GSTA4 (glutathione S-transferase alpha 4)
- WDR74 (WD repeat domain 74)
- POLDIP3 (DNA polymerase delta interacting protein 3)
- PASD1 (PAS domain containing repressor 1)
- RAE1 (ribonucleic acid export 1)
- CCDC107 (coiled-coil domain containing 107)

Factor: SNAPC2 (small nuclear RNA activating complex polypeptide 2)
